Organism: Homo sapiens
Source: miEAA, NPInter precursor

microRNAs (1):
- hsa-mir-24-1

microRNA set: EMC10
